positive regulation of protein localization to nucleolus
Homo sapiens, miEAA, miRPathDB GO Biological process mature

microRNAs (1):
hsa-miR-193b-3p
